Organism: Candida albicans SC5314
Source: Candida Genome Database phenotype annotations

Genes whose perturbation gives this phenotype (4):
- CRZ1 (DNA-binding transcription factor): null, homozygous diploid, classical genetics, null mutant tolerates drug at both 30 deg and 37 deg PMID:38983116
- EFG1 (KilA-N domain-containing central transcriptional regulator EFG1): null, homozygous diploid, classical genetics, the efg1 mutant displayed no increased miconazole sensitivity as compared to WT cells in biofilms in PMID:22422573
- NIK1 (Nik1p): null, homozygous diploid, classical genetics PMID:11270409
- XOG1 (glucan 1,3-beta-glucosidase): null, homozygous diploid, classical genetics PMID:9308184

Phenotype: resistance to chemicals: normal (miconazole)
Parent terms: is a resistance to chemicals: normal
